PMC7426400-Data Sheet 1.docx-15-ATF1 ATF1
Homo sapiens, Enrichr library Rummagene transcription factors

Study: PMC7426400
Set type: gene sets mined from supplementary tables of open-access papers
Resource: https://rummagene.com/

Genes (11):
- TCF7L2 (transcription factor 7 like 2)
- CREB1 (cAMP responsive element binding protein 1)
- FOSL2 (FOS like 2, AP-1 transcription factor subunit)
- MYBL2 (MYB proto-oncogene like 2)
- SIN3A (SIN3 transcription regulator family member A)
- ZNF143 (zinc finger protein 143)
- NR2F2 (nuclear receptor subfamily 2 group F member 2)
- JUN (Jun proto-oncogene, AP-1 transcription factor subunit)
- GATA3 (GATA binding protein 3)
- ELF1 (E74 like ETS transcription factor 1)
- STAT2 (signal transducer and activator of transcription 2)
